# PPIL4 K562

Organism: Homo sapiens
Source: ENCODE eCLIP, as collected in the RBP Gene Set Collection v1.0
Content: genes whose RNA carries reproducible eCLIP peaks of the protein in the named cell line

Bound RNAs (130):
LINC00470 PCM1 GPBP1L1 RICTOR ACSM3 SNORD63 B3GALT1-AS1 ANKRD17 ERP44 MPC1 PDIA3 LUC7L3 PCGF3-AS1 LINC02506 CENPF DSCR4 UBE2I MIR142HG HBG2 LINC01606 KCNJ6 ESYT2 CRADD NFE2L2 LINC02109
PPP2R5C HERC2P3 PIAS4 MAPK8 SUPT6H GABRG3 STAT5B NUS1 CENPE SENP5 KAT6A GOLGA4 EGFL7 CBFA2T3 SMC4 EPIC1 IFNAR2 ZBED6 HSPA9 PLCL1 OPN3 CHML ZNF37A RIF1 STXBP5
NAMPT LINC00662 ZNF292 MBOAT2 ZC3H11A SRSF4 HSP90B1 NSD2 NSMAF CCDC144NL-AS1 QKI DTL DNAH14 PDIA4 MIR497HG TRPC4AP HNRNPU FUS TRAPPC10 MALAT1 HEMGN ITFG1 IFNAR2-IL10RB MPZL1 UQCRB
ABO SMCHD1 MARCHF3 LINC02476 KNL1 TCERG1 NUP214 RTN4 MICU1 NUCLEOLIN HBE1 BRAF VPS54 GLCCI1 MIR3667HG ANKRD12 STEAP1B RBM41 BAZ1B ANK1 USP32 DENND4A SETD2 SCMH1 ENPP3
TTC3 MGC4859 MBNL1 SYCP2L OR51B5 HMGB2 OXSR1 CCDC26 LINC01029 LINC00534 NASP NEAT1 ZNF767P FBXL13 MAP4 KCNQ1OT1 OAZ1 AHNAK CPED1 SCLT1 MACF1 SMYD3 PLD5P1 NARF GPI
SUCLG2P4 RBM12B MON2 SLC6A8 LINC03009
